Organism: Rattus norvegicus
Source: Gene Ontology annotations
Aspect: molecular function
Evidence codes: ISO sequence orthology

Genes annotated directly (1):
- Il3ra (interleukin 3 receptor subunit alpha): enables, ISO

GO term: interleukin-3 binding
Binding to interleukin-3.
Identifier: GO:0019978
Synonyms: IL-3 binding
Parent terms: is a growth factor binding; is a cytokine binding
